# reproductive process

Organism: Homo sapiens
Source: Harmonizome dataset GO Biological Process Annotations 2015
Set type: biological process

A biological process that directly contributes to the process of producing new individuals by one or two organisms. The new individuals inherit some proportion of their genetic material from the parent or parents. (Gene Ontology, GO_0022414)

Genes (1044):
MEIOB, SALL1, RXFP2, SCX, EGFR, FBLN1, RSPO3, PAPPA, TOB2, CEP131, SERPINF1, TGFB3, RAD18, E2F1, SPAG11B, GJB3, GMCL1, RNF8, EIF2B5, PGAM2, KMT2D, RAB13, TLR5, SENP2, SEPTIN4,
SF1, IFT81, CRHR1, RBM15, SLC9C1, TRIM28, NECTIN3, PPARG, CDKN1C, CCDC182, FGFR2, PHLDA2, FSHB, GPR149, AFF4, CDX2, SPATA31A6, CALR, PROK2, SMAD5, FIGLA, PRKDC, ACSBG2, AKR1C3, RNF38,
ROR2, LHX9, DSG2, TGFB1, ZFP41, MKKS, MAMLD1, PBRM1, ACVR2A, WNT7B, SPAG1, CYP7B1, CATSPER4, UTF1, SPAG16, MCM9, FOXJ1, MST1, TSGA10, DACH1, RHOXF1, OR7C1, RAD51C, TIMP4, IDO1,
GATA4, OXT, CDC25C, CETN2, SSTR1, TGFBR1, LRP6, MDFI, AMH, GGNBP2, PANK2, TGM4, RPL39L, CECR2, TDRD12, BCL2L10, PIWIL4, FANCC, INSR, TAC3, SERPINE2, PAIP2, HS6ST1, EDN1, BCL2L1,
ASZ1, MOV10L1, JAG2, SOX8, SCGB1A1, NCOA6, FANCF, TSSK2, RBPJ, NPPC, VMP1, SPATA16, CYP19A1, EDDM3A, COMT, MMP14, PRDX3, OR2H2, RPL10L, BOK, RLN2, GJB5, KLK14, SPO11, CATSPERZ,
LHX3, MAP2K1, HORMAD1, HEXB, SPATA24, OXTR, ADAMTS1, GNRH1, OVOL2, HOXD10, NCOA3, TNFAIP6, PLAG1, AK7, SPP1, SPATA25, CATSPER2, ATAT1, NRK, AHR, BMPR1B, GJB2, STAT5A, IL1B, IGF1,
YBX2, RNF114, SOX17, HTT, TNP2, ZSCAN2, IMMP2L, GHSR, HOXD13, ASB1, CABYR, ZP4, H2AX, MAK, NPR2, BCL2L2, RLN1, KRT8, TGFBR2, EIF2S2, CDKL2, EPAS1, ALKBH5, UBE2Q1, ESX1,
NODAL, TXNDC2, ADRA2C, PRDM1, DNMT3L, P2RX1, CYP1A1, KNL1, AKAP3, MEA1, SOCS3, DNMT3A, INHA, DLX3, NANOS2, DICER1, PATZ1, WNT4, ADCYAP1, NPFF, BIRC6, PARK7, ANXA1, VWF, RAD23B,
GNAQ, HOXB13, SULT1E1, PKD1, TCF21, AVP, SPIN2A, DEFB118, IL11RA, NUPR1, PKD2, SPATA31A3, NOS3, TNP1, SFMBT1, NFE2, EPOR, MAPK1, FOSL2, E2F8, QKI, ADAM28, GALNTL5, SBF1, TSSK4,
SETD2, TSNAX, CITED1, NR0B1, IGF2, FOSL1, CDYL, POFUT3, TESK2, DNALI1, LHB, FGF10, DSG1, ING2, TDRD9, GDF9, STK3, PTGS2, ENDOU, DRD5, SEMG1, CLDN4, ITGB8, SPATA31C2, NOTCH2,
SRC, DPCD, BSG, TLR3, CATSPERB, PDGFB, TRIP13, TYRO3, CCNF, PDILT, TDRD7, SPANXB1, ODF4, AXL, INHBA, RNF17, HOXD11, ADA, FKBP4, SPATA6, CASP5, UBTFL1, PGM3, ERCC1, CXCR4,
TBPL1, SIAH1, TSPY4, FOXL2, ADCY10, PRKAG1, ARNT, SPIN2B, SHH, HOOK1, LIMK2, KLHL10, NDC1, NEURL1, SERPINA5, PRKACG, SSTR2, SPATA31D4, CCN1, ARG1, KDM2B, CDK16, STAT3, AMHR2, RPS6KA2,
AVPR1A, PBX1, WIPF3, HOXD9, BMP15, SEC23IP, TCP11, WDR33, WNT5A, ZP1, ARID1A, TSPY2, TNC, FANCD2, MGST1, IRAG2, PSG6, CSF2, CD44, KIT, SEMG2, FETUB, PCSK4, RBMY1B, DAZ3,
UBXN8, TUBD1, THRA, MYOCD, ACOD1, ABAT, FEM1B, MAPK8IP2, VCX, TNFSF10, OSR1, SOX9, CNBD2, RECK, FUOM, TPGS1, SRY, SDC1, CCNB1IP1, SLC6A4, ESR1, GRIN1, FOXO3, CASP8, SPA17,
TSNAXIP1, SKIL, CASP2, PABPC1L, HERC4, HAND1, GGT1, GRB2, UBE2B, IGF1R, ERF, NR6A1, UBR2, BOLL, RRM1, EREG, DBH, BCL2L11, IZUMO1, SPATA32, SPAM1, STS, EPN1, TEX19, DAZ2,
HVCN1, WDR77, ICAM1, SYCE3, SMAD1, TIPARP, BBS2, NOG, ATRX, SPATA19, IRX5, ACVR1, AMBP, FBXO5, CITED2, ADAM30, PTGDR, SMCP, SPAG9, XKRY, OR1D2, RXRB, LNPEP, REN, PPAT,
PACRG, CORIN, SSTR3, TBX3, PSG5, BPTF, PSG9, ODF2, PAX2, ELL3, BIRC2, SPIN1, LAMB1, TACR1, CNTFR, ADCY7, BSPH1, IL4R, INSL6, GCM1, BAX, PLEKHA1, PLCD1, LIN28A, ARID4A,
OVGP1, FANCG, ACSL4, SOX15, NPM2, KPNA6, CTSV, AFG2A, HPGD, DMRT3, RAN, PITX2, DMRT1, PLCD3, OCA2, EIF2B2, ANTXR1, ACR, CHTF18, SUN5, LHX4, ADCYAP1R1, PTEN, MAS1, DDX25,
PLK4, NPAP1, SOX3, XRN2, CAD, DRC7, BIK, CCIN, NCOA4, FBXW8, RARG, APOL2, NLRP14, NUP210L, TDRD6, MYCBPAP, HERC2, SLC26A8, CYP26B1, SPATA20, KLF17, SHBG, BCL2, NSDHL, TP63,
VEGFA, BRDT, ACOX1, ITGA3, AKAP9, RACGAP1, SFRP1, ZPBP2, SPATA2, HEY1, IGF2R, DMRTC2, OAZ3, DUSP13B, TK1, CENPI, FSCN3, CADM1, ZNF35, LCN6, INSL4, STYX, CCT6B, DAZ1, GAL3ST1,
RAD21L1, NECTIN2, CELF1, SIX5, TCF7L2, CREB3L4, CSDE1, MAFF, TESK1, B4GALNT1, NPAS3, TBXT, RXRA, SPAG6, CYP27B1, SPINT1, TMF1, ALPL, STC1, CDC25B, LIF, THBD, AFP, VIPAS39, RGS2,
RPS6KB1, PRDX4, NLRP5, ZFPM2, GATA1, OVOL1, SPHK1, ADIPOR2, PTPN11, CTSB, HMX3, ADAM20, SFRP2, PRM1, MMP19, PCYT1B, HOXA9, HES1, HNF4A, AQP2, BAG6, CREBRF, MTOR, FOXD3, PSG1,
HSPA2, ZNF296, PLG, DNAAF11, JAM3, ADAM2, PTK2, THRB, TCFL5, TBP, CATSPER3, RAMP2, FSHR, ZPBP, CAPZA3, TFCP2L1, SOHLH1, CD9, IL1RN, MYCBP, JUNB, DAZ4, TIAL1, DIAPH2, CFTR,
FOXA1, CALR3, PRDM9, CTSH, IL4, NCOA1, ITGB1, DLD, TCF7, CCNI, HSF2BP, MCM8, DEDD, IRF2BPL, GAB1, CIMAP1A, M1AP, RPS6, GATA2, GATA6, SP1, PLD6, WFDC2, APP, PCDHGA4,
ZFP36L1, PCSK5, ADAMTS2, PLA2G6, FKBP6, DMC1, ADRA2A, UTP14C, MEI4, BRD2, DND1, BYSL, TBC1D20, H1-1, NR2F2, CALCA, DDIAS, STK4, DCN, NOTCH1, TFEB, PLA2G3, CCNA1, FABP9, RNF151,
WNT9B, FOS, DHODH, GJA10, CEP57, SPEF2, ELSPBP1, SOX2, MFGE8, USP42, INSRR, BBS4, CREM, TMED2, CLIC5, ZP3, RHBDD1, GLI1, SLC26A6, SPATA31D3, HSF2, BAK1, PAQR5, KMT2B, USP9X,
TEX15, AGT, SPAG4, KCNU1, TAC1, UBE3A, ZNF148, PAQR8, SLC22A16, PRKACA, LHX1, MEIG1, HFE, POLR1B, HSD17B3, ZGLP1, TDRP, HSD17B2, EIF4H, CRH, DAZAP1, PLA2G4C, DMRTA1, NPPA, HSF1,
MEN1, NKX3-1, DEAF1, DNAJA1, PARN, SELENOP, HOXA13, ATM, PRM2, TUBGCP3, SERPINB5, SPTBN4, MLH1, CABS1, EPYC, LHX8, NHLH2, CSF1, CD46, PDGFRA, MET, ESRRB, BMP5, PRSS42P, RDH10,
ANGPT2, ETS1, ACSBG1, DDO, CUL7, SRD5A2, NR3C1, AZIN2, CYLC1, BMP6, SMAD9, SPIN4, HMGB2, YY1, PAX5, GDF7, DMRTB1, CCND1, PAFAH1B3, PTTG1, INHBB, WDR48, PTK2B, PIWIL3, KLF9,
SLIRP, PPP1R1B, CELF3, GNPDA1, ARID4B, CRHBP, NTRK1, RPL29, PSG11, IGFBP7, TEAD3, SRD5A1, ADM, RNASE10, ARID5B, TESC, LEP, SETX, PSAP, AREG, CYLC2, BCL6, ASCL2, WNT3, FANCL,
MED1, PHB2, EOMES, DDX20, CIT, EMP2, CD38, TSPY8, STAR, DUOX2, MST1R, SPACA1, FANCA, SP3, TTLL5, STRA6, RBP4, UPRT, E2F7, UBE2A, DNAH9, CATSPER1, FNDC3A, PMCH, WT1,
HOXA11, NDRG3, GLI2, STOX2, TEX11, NANOG, GIP, FSTL3, IHH, ROPN1B, IDH1, CNR1, NPAS1, HERPUD2, HSD11B2, SPATA31D1, TDRKH, DHH, HMGCS1, PSG7, HSP90AB1, STRA8, OR10J1, ADIG, SIRT1,
APOB, COL9A3, PGR, PXT1, TTPA, UMODL1, SPMIP6, PCDHGA9, CCL2, SLC2A14, STAT5B, ETNK2, ADGRG2, MTNR1A, CEBPB, KRT9, FOXC1, USP9Y, CNOT9, SCMH1, HSD17B4, HIF1A, APLP2, BRCA2, NKX2-1,
ALOX15B, TESMIN, TAF7L, TFAP2C, DDR1, EPO, STRBP, MAEL, FGF9, AQP4, NME5, CRIP1, MAP3K4, PRLHR, MERTK, MEI1, DZIP1, PAFAH1B1, ATP1A4, TH, DAZL, PCDH12, FST, NDP, IZUMO1R,
BMAL1, MBD2, CLOCK, PIAS1, CYP11A1, SLC8A1, INPP5B, PRLR, CXCL12, ACVR1B, STK11, EIF2B4, BCAP31, AKAP14, SPATA9, SPMAP2, PTGFR, TDRD5, BMP4, LFNG, IFT88, ADRA2B, SGPL1, FOSB, WNT2,
VGF, NR2C2, PAQR7, ANG, ETV2, EIF5A2, SIX4, BMPR1A, VDR, ANTXR2, FAM50A, KITLG, PAFAH1B2, CHD7, PRL, ZP2, MSH2, DNAJC19, GGN, RTCB, FRS2, ZFP42, SOX30, PIWIL1, PHC2,
MAST2, WNT7A, PIWIL2, B4GALT1, RUVBL1, EGLN1, ZFAT, NME8, DMRTA2, UMPS, FZD5, CLIC4, NR5A1, ACE2, ANKRD7, RARA, BASP1, TRO, ROS1, SYCP2, CLGN, STC2, ADAM29, PTHLH, ACE,
AGFG1, TRIM27, GAMT, SPEM1, KASH5, GHRHR, IL10, ROPN1L, MSH4, DLG1, TXNDC8, ESR2, DIAPH3, PSG4, KATNAL1, LHCGR, TAF4B, AAAS, NAMPT, SPATA31C1, DPY19L2, ADAD1, CLDN11, PSG2, AGRP,
SPIN3, GHRL, ASPM, CTDNEP1, PI3, AKAP4, IL12B, EDNRA, OOEP, SPATA31E1, UCP2, TXNRD3, CTNNA1, PSG3, MORC1, MC2R, AR, DHCR24, ODF1, GRN, ZNF541, REC8, CIP2A, DDX4, PTCHD3,
ALKBH1, PRSS21, HEY2, TBATA, CYP17A1, UCN, CATSPERG, PGF, ASTL, ADAM18, CTNNB1, PLAC1, SLC26A3, WNT2B, TSSK3, SYCP1, COL16A1, SNAI1, HOXA10, YBX3, CEBPA, CCNB1, TAF4, GATA3, CIB1,
PDE3A, SOD1, FOXA3, IL1A, MMP2, ASF1B, FGF8, NANOS3, KRT19, SPATA31A5, CRTAP, FMN2, AKT1, PRDM14, CATSPERD, FOXF2, SLCO4C1, BIRC3, MMP9, ZMYND15, INSL3, TSSK1B, DRD1, SPATA31A7, LGR4,
PPARD, TDRD1, H1-6, KHDRBS3, NPHP1, CDX4, IGFBP2, NOBOX, MARF1, DACH2, NIPBL, IGSF8, DYNLL1, CBX2, MICAL2, CELF4, SPATA22, ADAM21, KDR

Link: http://amigo.geneontology.org/amigo/term/GO:0022414
